# absent ovarian follicles

Organism: Mus musculus
Source: Mouse Genome Informatics, Mammalian Phenotype annotations of single-gene genotypes

absence of the sac-like structure in the ovary which surrounds an ovum

Genes whose perturbation gives this phenotype (49):
- Ankrd31 (ankyrin repeat domain 31): Ankrd31<em1Sky>/Ankrd31<em1Sky> PMID:31003867
- Atm (ataxia telangiectasia mutated): Atm<tm1Awb>/Atm<tm1Awb> PMID:8689683; Atm<tm1Bal>/Atm<tm1Bal> PMID:8843194
- Brca2 (breast cancer 2, early onset): Brca2<tm1Cbl>/Brca2<tm1Cbl> PMID:9398843
- Cbfa2t2 (CBFA2/RUNX1 translocation partner 2): Cbfa2t2<em1Dare>/Cbfa2t2<em1Dare> PMID:27281218
- Cdk2 (cyclin dependent kinase 2): Cdk2<tm1Sgo>/Cdk2<tm1Sgo> PMID:12923533
- Cyp19a1 (cytochrome P450, family 19, subfamily a, polypeptide 1): Cyp19a1<tm1Toda>/Cyp19a1<tm1Toda> PMID:11431142
- Dazl (deleted in azoospermia-like): Dazl<tm1Hjc>/Dazl<tm1Hjc> PMID:9288969
- Dmc1 (DNA meiotic recombinase 1): Dmc1<tm1Jcs>/Dmc1<tm1Jcs> PMID:9660953; Dmc1<tm1Tkm>/Dmc1<tm1Tkm> PMID:9660954; Dmc1<tm1Jcs>/Dmc1<Mei11> PMID:17425408
- Faap100 (Fanconi anemia core complex associated protein 100): Faap100<em1Jzc>/Faap100<em1Jzc> PMID:37580696
- Fancc (Fanconi anemia, complementation group C): Fancc<tm1Mgo>/Fancc<tm1Mgo> PMID:8704201
- Fshr (follicle stimulating hormone receptor): Fshr<tm1Saco>/Fshr<+> PMID:14502087
- Kash5 (KASH domain containing 5): Kash5<tm1b(KOMP)Wtsi>/Kash5<tm1b(KOMP)Wtsi> PMID:24062341
- Kiss1 (KiSS-1 metastasis-suppressor): Kiss1<tm1Rla>/Kiss1<tm1Rla> PMID:17595229
- Kiss1r (KISS1 receptor): Kiss1r<tm1Rla>/Kiss1r<tm1Rla> PMID:17595229
- Kit (Kit proto-oncogene receptor tyrosine kinase): Kit<Wads>/Kit<Wads> PMID:15731517
- Kitl (kit ligand): Kitl<Sl-J>/Kitl<Sl-J>
- Lhx8 (LIM homeobox protein 8): Lhx8<tm1Lmgd>/Lhx8<tm1Lmgd> PMID:18509161
- Mad2l2 (MAD2 mitotic arrest deficient-like 2): Mad2l2<repro22>/Mad2l2<repro22>; Mad2l2<tm1Ymu>/Mad2l2<tm1Ymu> PMID:23463509; Mad2l2<repro22>/Mad2l2<repro22> PMID:24356953; 1 more
- Mcph1 (microcephaly, primary autosomal recessive 1): Mcph1<tm1.2Kali>/Mcph1<tm1.2Kali> PMID:20107607
- Meioc (meiosis specific with coiled-coil domain): Meioc<tm1a(KOMP)Wtsi>/Meioc<tm1a(KOMP)Wtsi> PMID:26742488
- Mirc5: Mirc5<tm1Jae>/Mirc5<tm1Jae> PMID:21844366
- Msh5 (mutS homolog 5): Msh5<tm1Htr>/Msh5<tm1Htr> PMID:10072381
- Nbn (nibrin): Nbn<tm1Xu>/Nbn<tm1Xu> PMID:11889050
- Pcsk6 (proprotein convertase subtilisin/kexin type 6): Pcsk6<tm1Rob>/Pcsk6<tm1Rob> PMID:21183657
- Pcyt1b (phosphate cytidylyltransferase 1, choline, beta isoform): Pcyt1b<tm1Mkar>/Pcyt1b<tm1Mkar> PMID:15143167; Pcyt1b<tm1Mkar>/Pcyt1b<+> PMID:15143167
- Prdm9 (PR domain containing 9): Prdm9<repro7>/Prdm9<repro7>
- Psmc3ip (proteasome (prosome, macropain) 26S subunit, ATPase 3, interacting protein): Psmc3ip<tm1Rdco>/Psmc3ip<tm1Rdco> PMID:14667414
- Pth2 (parathyroid hormone 2): Pth2<tm1Vlcg>/Pth2<tm1Vlcg> PMID:18483145
- Rad21l (RAD21-like (S. pombe)): Rad21l<tm1Yow>/Rad21l<tm1Yow> PMID:24589552
- Rec8 (REC8 meiotic recombination protein): Rec8<mei8>/Rec8<mei8> PMID:15515002; Rec8<tm1Mjm>/Rec8<tm1Mjm> PMID:15935783
- repro14: repro14/repro14
- repro36: repro36/repro36
- Sohlh1 (spermatogenesis and oogenesis specific basic helix-loop-helix 1): Sohlh1<tm1Rajk>/Sohlh1<tm1Rajk> PMID:16690745
- Sohlh2 (spermatogenesis and oogenesis specific basic helix-loop-helix 2): Sohlh2<tm1Miya>/Sohlh2<tm1Miya> PMID:19014927
- Spata22 (spermatogenesis associated 22): Spata22<shani>/Spata22<shani> PMID:32388826
- Sun1 (Sad1 and UNC84 domain containing 1): Sun1<tm1Mhan>/Sun1<tm1Mhan> PMID:17543860; Sun1<tm1.1Ktj>/Sun1<tm1.1Ktj> PMID:19211677
- Swsap1 (SWIM type zinc finger 7 associated protein 1): Swsap1<em1Mjn>/Swsap1<em1Mjn> PMID:30305635
- Syce1 (synaptonemal complex central element protein 1): Syce1<em1Rrca>/Syce1<em1Rrca> PMID:32402064
- Sycp1 (synaptonemal complex protein 1): Sycp1<tm1Aps>/Sycp1<tm1Aps> PMID:15937223
- Taf4b (TATA-box binding protein associated factor 4b): Taf4b<tm1Rtj>/Taf4b<tm1Rtj> PMID:19684329
- Terb1 (telomere repeat binding bouquet formation protein 1): Terb1<tm1a(KOMP)Mbp>/Terb1<tm1a(KOMP)Mbp> PMID:24413433
- Terb2 (telomere repeat binding bouquet formation protein 2): Terb2<em1Leim>/Terb2<em1Leim> PMID:30718482; Terb2<em2Leim>/Terb2<em2Leim> PMID:30718482
- Tex12 (testis expressed 12): Tex12<tm1Hoog>/Tex12<tm1Hoog> PMID:18611960
- Tial1 (Tia1 cytotoxic granule-associated RNA binding protein-like 1): Tial1<tm1Mst>/Tial1<tm1Mst> PMID:9482885
- Tmco1 (transmembrane and coiled-coil domains 1): Tmco1<tm1Tsta>/Tmco1<tm1Tsta> PMID:29467381
- Trip13 (thyroid hormone receptor interactor 13): Trip13<Gt(RRB047)Byg>/Trip13<Gt(RRB047)Byg> PMID:17696610
- Ythdc2 (YTH domain containing 2): Ythdc2<em1Embrp>/Ythdc2<em1Embrp> PMID:29033321; Ythdc2<em2Embrp>/Ythdc2<em2Embrp> PMID:29033321
- Zglp1 (zinc finger, GATA-like protein 1): Zglp1<tm1Eem>/Zglp1<tm1Eem> PMID:16982049
- Zswim7 (zinc finger SWIM-type containing 7): Zswim7<em1Mjn>/Zswim7<em1Mjn> PMID:30305635

Identifier: MP:0002777
Synonyms: absence of ovarian follicles
Parent terms: is a abnormal ovarian follicle number
